microRNA set: VASN
Species: Homo sapiens
Database: miEAA, miRTarBase mature

microRNAs (23):
hsa-miR-124-3p hsa-miR-16-5p hsa-miR-203b-3p hsa-miR-22-3p hsa-miR-2682-5p hsa-miR-335-5p hsa-miR-34a-5p hsa-miR-34b-5p hsa-miR-34c-5p hsa-miR-375-3p hsa-miR-4254 hsa-miR-4308 hsa-miR-449a hsa-miR-449b-5p hsa-miR-449c-5p hsa-miR-4514 hsa-miR-4690-5p hsa-miR-4692 hsa-miR-6894-5p hsa-miR-7154-3p hsa-miR-765 hsa-miR-766-5p hsa-miR-874-5p
